microRNA set: CCACCUC
Species: Gallus gallus
Database: miEAA, miRBase Seed family mature

microRNAs (1):
gga-miR-1306-5p
